Gene list: Hypoketonemic hypoglycemia
Species: Homo sapiens
Database: Enrichr library Rare Diseases AutoRIF ARCHS4 Predictions
Set type: genes associated with a disease
Resource: https://amp.pharm.mssm.edu/geneshot/

Genes (200):
DENND2D, TC2N, CMAHP, PPP1R16B, GBP2, FBXL16, JCHAIN, CASP5, BTN3A1, RASSF5, HID1, CD93, DGKZ, MFN1, CYLD, AC008686.1, MLKL, DAZAP2, KCNJ4, MMRN2, AGAP2, PARP14, CPT1A, RALB, SYT12,
KIAA0513, FEM1A, PPP2R2C, STING1, MT3, STARD10, HLA-E, CSF2RA, HPCA, IFI16, ELF1, HLA-B, PDCD4, CDC42SE2, CTD-2062F14.2, ZC3HAV1, PACSIN1, CHST1, ITGAL, ITM2B, CRACDL, TIE1, CFAP251, APOL6, SLC17A7,
JAK1, TRAF3IP3, PRR15L, SALL4, IL6R, MAS1, ACVRL1, CYTH1, GIMAP7, FKBP9P1, PSD, CSF2RB, ESR1, ARK2C, CABP1, IRF2, AC255361.1, B2M, RNF149, HLA-A, CAMK1D, WIPF1, SNX20, HIPK1, ERN1,
NUBPL, IL2RG, CD46, PHYHIP, COG8, TRIM25, STK17B, TBX21, MAP3K3, FAM163B, TTL, BCL6B, APOL2, NHERF1, SRGAP1, CAMK2A, KCNS1, FLI1, CD53, IPCEF1, SNCB, IBA57, ARHGAP30, NGB, HCLS1,
ECSCR, LRRC74B, STAT6, FLCN, VDAC1P8, SYN1, RP11-484L7.1, TRIM22, CASP10, AIFM3, GRIN1, CALM1, PRKCH, CPLX1, PECAM1, VAMP1, RP11-354K4.1, TRIM38, NOVA2, PRKAR1B, OLFM1, NABP1, IRF9, PBXIP1, GAK,
DTX3L, SP100, JAK3, ARHGAP27, RAPGEF4, RP5-928E24.4, RPS6P21, ICA1, KCNH3, LILRA5, TAGAP, ARHGEF10, LY75, ALPK1, PPP3R1, TRANK1, C1orf115, SOWAHA, RP11-329N22.2, ICAM2, VAMP2, ZNF493, HSH2D, GCM1, KCNAB2,
GSTK1, CHRM1, CBX7, CHST15, SPRYD3, CDC42SE1, GIMAP4, TRAV8-4, LRRFIP1, TXNDC11, KIAA0040, CDH5, ARAP2, PRKCB, TFF1, NGEF, SH2D3C, ARHGAP9, PREX1, IRF1, CASP4, TMBIM6, PTPRC, PRR13, PNMA8B,
VSNL1, PTK2B, HSD17B11, SYP, TRIM21, NLRC5, ARHGDIB, SELPLG, MYD88, PIK3CG, TNFSF10, PPARG, ROBO4, SULT1A1, CFLAR, SUSD6, SHFL, NRGN, TAP1, FZD5, LCP1, AK5, TXNIP, DDN, ITPKA
